Gene list: GRM6
Species: Homo sapiens
Database: Enrichr library Enrichr Submissions TF-Gene Coocurrence
Set type: genes that most often occur with a transcription factor in gene lists submitted by users
Resource: http://amp.pharm.mssm.edu/Enrichr

Genes (299):
KCNA1, CACNA1D, GABRA5, NTN1, LPAR1, GRIN2A, ELMO1, ADAMTS2, DHX15, CDH13, GLI2, GSE1, PDE4B, CDHR1, GRIK3, FZD9, FBN2, CACNA1I, GNAS, CSMD1, EPHB1, USH2A, PAX6, BCL11A, NTM,
DLK1, TCERG1L, PDGFRA, DDR2, CPLX2, MCF2L, PITX2, EPAS1, ADGRV1, ADCY8, PTPRT, GRIA1, ATP2B2, CACNA1H, GAD1, PLA2G7, SALL1, NOS1, GBX2, PCDH17, NRN1, GRM8, FAAH, C1QTNF1, HSPG2,
HHAT, ETV1, SLC12A5, ADCY2, SERPINB8, PXDN, ANK1, FADS1, ABCA4, ATP2A3, CDH23, UNC80, DOCK10, FANCA, NCOA3, GPM6A, CA4, KALRN, POU3F1, MRTFA, GAD2, NEFM, FMN1, WT1, LGALS12,
IGSF11, NRXN3, COL2A1, HECW1, COLEC11, PMEL, HCN1, TFAP2A, SHISA6, MAP2, SLCO5A1, SLC6A2, ZFHX3, EBF3, FLT1, CTNNA2, GRM4, SFRP1, SMOC2, HOOK1, GRM1, DPP6, RBFOX1, CHD6, ADCYAP1,
GRIA3, BHLHE22, SLC1A3, GNG7, MEIS2, STX3, SLC6A4, CACNB2, RET, PLXNC1, NR2F2, LTBP1, COL5A1, CTNND2, HIP1, EGLN3, RYR1, DPYSL2, GRIA2, PTPN13, HOOK3, ESRRG, PCDHGA5, MMP25, SEMA6D,
AURKB, LOXL2, RYR3, DSCAML1, CD200R1, SCN5A, RELN, GFPT2, GDNF, KCNC2, COL4A1, CADM3, PTPRN2, OBSCN, DSCAM, ONECUT1, PIEZO2, ADD2, SALL3, SLC6A1, ADCY1, PLEC, CCND2, CA2, RXRG,
NRXN2, KCNH4, FRAS1, PITRM1, MOCOS, KDR, KIF1A, BDNF, NAV2, AJAP1, CHEK2, HTR1A, CNTN4, KCNN3, CADPS, OPRM1, DUSP6, EGFR, PKN1, CELSR1, KCNJ2, RYR2, SLC1A2, CXCL12, NRXN1,
PREX2, PDE4D, SGK3, TENM4, NR4A2, APC2, FLNC, KCNC3, COL18A1, SEMA6A, GABRB3, RASGRF1, ITGA9, CBFA2T3, SOX11, SLIT3, FMN2, GRIK2, EGR2, DMD, CASZ1, KCNMA1, PTP4A3, ANKS1B, LAMA1,
IGFBP5, LHFPL3, GABBR1, KCNC1, PDE10A, NT5E, GRIN1, ONECUT2, NEFH, CACNA1E, SYNE1, SEZ6, FGFR2, ST8SIA3, ADRA2C, TTN, DLC1, LGALSL, GABBR2, CACNA1G, NCAM1, HECA, COL4A2, GRM7, PCDH8,
EBF1, NFASC, FAT1, NRG1, ATP1A3, EGR1, GREB1, SOAT2, PCDHB16, CRMP1, NPR3, NEUROD1, BCL11B, ALK, GRIA4, CYP21A2, CACNA2D1, DHRS3, GFRA1, GALNT9, HOOK2, JPH3, SHANK2, PROM1, KIF26B,
TRPM2, BMP4, LRP2, PLAGL1, GALNT17, COL23A1, ANK3, CYP1B1, LRRK2, CLU, CACNA1A, DLGAP2, CACNA1B, LEF1, EPHA8, LRIG1, NEURL1, CXCL10, PRDM16, GRIN2B, FGFR1, PCSK2, CACNA1C, KCNB1, ADRA2A,
IGF1R, SORCS2, EDNRB, TINAGL1, ESR1, TNS1, TNXB, SPHKAP, NTRK2, EPHA10, CAMK2B, NRCAM, PRG2, ADRA1A, GRIK1, VIPR2, COBL, SDK1, PDPK1, EYA2, ADGRB1, OTX2, CADPS2, CXCR4
